Organism: Caenorhabditis elegans
Source: WormEnrichr library GO Molecular Function GeneRIF Predicted zscore
Set type: genes predicted for the term from their co-expression with genes already linked to it

Genes (200):
acl-8, acly-2, acs-13, acs-19, attf-3, B0511.12, bath-40, bris-1, C01F1.6, C06A1.4, C10G11.6, C13B4.1, C14B1.7, cand-1, cbd-1, ced-3, cept-2, cgh-1, chc-1, chs-1, clk-2, cmtr-1, cnt-1, cogc-1, cpg-1,
cul-3, cyld-1, D1044.6, dab-1, dagl-2, dbn-1, dcaf-1, dgk-4, dhhc-8, dna-2, dock-11, dpf-5, efr-3, egg-6, egl-4, emb-8, F22G12.4, F26F2.7, F41H10.3, F44E7.4, F45F2.10, F54E12.2, F56C9.10, farl-11, fln-1,
fnip-2, gap-3, gdh-1, gei-17, gfat-1, gla-3, gld-1, gld-4, gldi-2, glp-1, gmps-1, gpa-16, haf-2, hecd-1, hipr-1, hpo-11, hpo-27, hrde-1, hsp-1, hsp-110, hsp-6, hsp-90, hum-1, hum-2, ikke-1,
ilcr-2, ima-2, imph-1, inpp-4B, ints-2, ipla-1, K11H3.4, K12D12.5, kars-1, kdin-1, larp-1, letm-1, lin-41, M01B12.4, M01F1.4, M04F3.5, M106.2, marc-6, mars-1, mask-1, mma-1, mrp-4, mrp-7, msh-6, mtm-10,
nhl-2, nos-1, npp-12, npp-14, npp-9, nprt-1, nte-1, ogdh-1, osgn-1, pad-1, par-3, par-4, parp-1, pde-2, phka-1, phkb-1, phkg-1, pifk-1A, pigk-1, pipp-4P, pitr-1, pld-1, plk-3, pod-1, pod-2,
ppm-1.A, prel-3, prg-1, psme-4, ptc-1, ptpn-22, puf-11, puf-3, puf-5, pygl-1, R10H10.7, R119.1, R148.3, rabx-5, rbc-2, rde-12, rev-3, rle-1, rme-2, rme-8, rml-1, rpn-1, rpn-2, rskn-1, scav-2,
scpr-1, sec-16A.1, skn-1, slfl-5, slmp-1, snf-6, sqv-5, suco-1, T04A8.7, T09F3.2, T19B4.5, T21B10.3, T23B12.6, T23B5.3, tag-77, tars-1, tat-3, tat-5, tbc-9, tcc-1, top-3B, tsg-101, ttc-7, uba-1, ubxn-3,
usp-4, vacl-14, vha-7, vps-35, vps-54, wago-1, wago-4, wrn-1, Y39A1A.22, Y41D4B.4, Y50D7A.8, Y53F4B.18, Y54E2A.4, Y54G11A.1, Y55B1AR.2, Y56A3A.16, Y57A10A.31, Y59A8B.21, Y65A5A.2, Y71F9B.6, Y71G10AR.4, ZK688.5, znf-236, zyg-8, zyg-9

Gene set: endopeptidase activity (GO:0004175)
